microRNA set: nephric duct morphogenesis (GO:0072178)
Species: Rattus norvegicus
Database: miEAA, GO Annotations indirect mature

microRNAs (1):
rno-miR-93-5p
